Gene list: KARPAS-299
Species: Homo sapiens
Database: Harmonizome dataset Sanger Dependency Map Cancer Cell Line Proteomics
Description: cell line derived from T-Cell Non-Hodgkin's Lymphoma Tumour (Cell Model Passports, SIDM01010)
Link: https://cellmodelpassports.sanger.ac.uk/passports/SIDM01010
Set type: cell line
Association: gene-cell line associations by differential expression of genes across cell lines
Measurement: protein expression by mass spectrometry

Higher abundance (99):
OAS2, MED4, STAT1, CALCOCO2, ERI1, CAMK4, MCL1, SMAP2, KDSR, POLR2I, LIMD1, AKAP8L, MSRB2, RNF213, TLE3, ITGA4, TECPR2, LUC7L, RPS19P3, CSPG4, NUP160, ALK, ZC3H4, WRNIP1, SLC9D1,
ALDOC, CEP350, UHRF1, TNFRSF8, SF3B4, SHKBP1, CCDC25, FNBP4, PALM2AKAP2, KIF2C, PRPF3, OSBPL11, CTSL, KBTBD11, CCDC9, ZNF598, ANP32E, PRMT3, RMI2, HNRNPA1, RFX5, JUNB, SNX27, STX11, POLR3E,
KCTD5, EFR3A, SELENBP1, ARIH1, FLOT1, RAB27A, SRRM2, PRCC, THUMPD1, PRRC2B, TOM1L2, PUM2, XRCC4, PHF5A, MKRN2, TIMP1, TARS2, DRG2, TNS3, SYF2, FLYWCH2, HLA-DPB1, BCL7B, NHSL3, CARD8,
POLE4, CLU, MPG, GSDMD, PLEKHG4B, USP32, ZNF830, STUB1, GATAD2A, RPRD2, SULF2, NDE1, NAMPT, GALM, CEP295NL, TDRKH, TFAP4, TSLIG2, PDE4DIP, ANKZF1, RNF181, ZNRF1, UHRF2, PAH

Lower abundance (95):
- ACTR10 (actin related protein 10)
- AP1S2 (adaptor related protein complex 1 subunit sigma 2)
- APOOL (apolipoprotein O like)
- ARL6IP1 (ARL6 interacting reticulophagy regulator 1)
- ARMCX3 (armadillo repeat containing X-linked 3)
- ATG2B (autophagy related 2B)
- BAG5 (BAG cochaperone 5)
- BASP1 (brain abundant membrane attached signal protein 1)
- BAZ2A (bromodomain adjacent to zinc finger domain 2A)
- CCDC170 (coiled-coil domain containing 170)
- CCDC88A (coiled-coil and HOOK domain protein 88A)
- CD86 (CD86 molecule)
- CDH3 (cadherin 3)
- COIL (coilin)
- CUTC (cutC copper transporter)
- CWC22 (CWC22 spliceosome associated protein)
- CYB5R1 (cytochrome b5 reductase 1)
- DAG1 (dystroglycan 1)
- DAGLB (diacylglycerol lipase beta)
- DDX50 (DExD-box helicase 50)
- DLAT (dihydrolipoamide S-acetyltransferase)
- DUSP12 (dual specificity phosphatase 12)
- EEPD1 (endonuclease/exonuclease/phosphatase family domain containing 1)
- ELF2 (E74 like ETS transcription factor 2)
- EMG1 (EMG1 N1-specific pseudouridine methyltransferase)
- EPB41L2 (erythrocyte membrane protein band 4.1 like 2)
- ERGIC2 (ERGIC and golgi 2)
- ESYT2 (extended synaptotagmin 2)
- FDX1 (ferredoxin 1)
- FKBP10 (FKBP prolyl isomerase 10)
- GHRH (growth hormone releasing hormone)
- GSK3A (glycogen synthase kinase 3 alpha)
- GYS1 (glycogen synthase 1)
- HACL1 (2-hydroxyacyl-CoA lyase 1)
- HS2ST1 (heparan sulfate 2-O-sulfotransferase 1)
- HSD17B4 (hydroxysteroid 17-beta dehydrogenase 4)
- IGF2BP2 (insulin like growth factor 2 mRNA binding protein 2)
- IGF2BP3 (insulin like growth factor 2 mRNA binding protein 3)
- ITK (IL2 inducible T cell kinase)
- KIF1C (kinesin family member 1C)
- LLGL2 (LLGL scribble cell polarity complex component 2)
- LOC105374608 (uncharacterized LOC105374608)
- LONP2 (lon peptidase 2, peroxisomal)
- MANBAL (mannosidase beta like)
- MED11 (mediator complex subunit 11)
- MED29 (mediator complex subunit 29)
- MTCH1 (mitochondrial carrier 1)
- MTERF3 (mitochondrial transcription termination factor 3)
- MTFR1 (mitochondrial fission regulator 1)
- MYDGF (myeloid derived growth factor)
- MYO1E (myosin IE)
- MYOF (myoferlin)
- NDUFS2 (NADH:ubiquinone oxidoreductase core subunit S2)
- NDUFS3 (NADH:ubiquinone oxidoreductase core subunit S3)
- NELFB (negative elongation factor complex member B)
- NMNAT1 (nicotinamide nucleotide adenylyltransferase 1)
- NYX (nyctalopin)
- OR4A7P (olfactory receptor family 4 subfamily A member 7 pseudogene)
- PCLO (piccolo presynaptic cytomatrix protein)
- PDPR (pyruvate dehydrogenase phosphatase regulatory subunit)
- PER1 (period circadian regulator 1)
- PHGDH (phosphoglycerate dehydrogenase)
- PHLDB1 (pleckstrin homology like domain family B member 1)
- PNPO (pyridoxamine 5'-phosphate oxidase)
- POLR1B (RNA polymerase I subunit B)
- POLR3K (RNA polymerase III subunit K)
- PPP4R1 (protein phosphatase 4 regulatory subunit 1)
- PRDX3 (peroxiredoxin 3)
- PRDX4 (peroxiredoxin 4)
- RAB2A (RAB2A, member RAS oncogene family)
- RAC1 (Rac family small GTPase 1)
- RTN4IP1 (reticulon 4 interacting protein 1)
- SAMD4B (sterile alpha motif domain containing 4B)
- SARDH (sarcosine dehydrogenase)
- SCFD2 (sec1 family domain containing 2)
- SDF2 (stromal cell derived factor 2)
- SDR39U1 (short chain dehydrogenase/reductase family 39U member 1)
- SIGIRR (single Ig and TIR domain containing)
- SLC25A46 (solute carrier family 25 member 46)
- SLC34A2 (solute carrier family 34 member 2)
- SSR3 (signal sequence receptor subunit 3)
- STRIP1 (striatin interacting protein 1)
- SUMF2 (sulfatase modifying factor 2)
- TIAL1 (TIA1 cytotoxic granule associated RNA binding protein like 1)
- TKFC (triokinase and FMN cyclase)
- TMPPE (transmembrane protein with metallophosphoesterase domain)
- TPRN (taperin)
- TSC2 (TSC complex subunit 2)
- TSR1 (TSR1 ribosome maturation factor)
- UBL7 (ubiquitin like 7)
- VCL (vinculin)
- VDAC2 (voltage dependent anion channel 2)
- VKORC1L1 (vitamin K epoxide reductase complex subunit 1L1)
- WDFY1 (WD repeat and FYVE domain containing 1)
- ZNF292 (zinc finger protein 292)
